Organism: Homo sapiens
Source: miEAA, miRTarBase mature

microRNAs (21):
- hsa-let-7f-5p
- hsa-miR-615-3p
- hsa-miR-324-5p
- hsa-miR-339-3p
- hsa-miR-320a-3p
- hsa-miR-92a-3p
- hsa-miR-320b
- hsa-miR-218-5p
- hsa-miR-24-3p
- hsa-miR-151a-5p
- hsa-miR-93-5p
- hsa-miR-423-5p
- hsa-miR-193b-3p
- hsa-miR-324-3p
- hsa-miR-744-5p
- hsa-miR-101-3p
- hsa-miR-629-3p
- hsa-miR-125b-5p
- hsa-miR-17-5p
- hsa-miR-331-3p
- hsa-miR-652-3p

microRNA set: ATP5B
